# MP:0008597 decreased circulating interleukin-6 level

Organism: Mus musculus
Source: Enrichr library MGI Mammalian Phenotype 2017
Set type: genes associated with a phenotype

Genes (33):
Arid5a, Ctsc, Il18, Irak4, Tnfrsf1a, Ticam1, Cxcl5, Tnf, Irf5, F3, Cd19, Nfkbib, Ifit2, Prkab1, Txndc2, Foxn1, Sgms1, Clic4, Tollip, Enpp2, Hspb8, C3, Serpine1, C5ar1, Cd14,
Pglyrp2, Spp1, Myd88, Tradd, Tlr4, Siglec1, Peli1, Irak2
